# clathrin-coated vesicle membrane

Organism: Homo sapiens
Source: miEAA, miRPathDB GO Cellular component mature

microRNAs (4):
- hsa-miR-6750-5p
- hsa-miR-99a-3p
- hsa-miR-6822-5p
- hsa-miR-451a
